Organism: Homo sapiens
Source: Rat Genome Database disease ontology annotations
Evidence codes: IAGP association of genotype and phenotype

Genes annotated directly (1):
- ERBB2 (erb-b2 receptor tyrosine kinase 2): IAGP from ClinVar; IAGP from OMIM

Disease: Familial Visceral Neuropathy 2, Autosomal Recessive
This disease is characterized by intestinal dysmotility due to aganglionosis or hypoganglionosis of the colon. Patients also exhibit peripheral axonal neuropathy, ptosis, and sensorineural hearing loss.
Identifier: DOID:9003774
Synonyms: VSCN2
Parent terms: is a sensorineural hearing loss; is a Familial Visceral Neuropathy
